Organism: Sus scrofa
Source: Gene Ontology annotations
Aspect: biological process
Evidence codes: IEA electronic annotation

Genes annotated directly (3):
- PGAP3 (post-GPI attachment to proteins phospholipase 3): involved in, IEA
- PIGW: involved in, IEA
- PIGX: involved in, IEA

Further genes annotated to more specific terms (23):
A0A8W4F6H6, ARV1, DPM1, DPM2, LOC110256448, MPPE1, PGAP2, PGAP4, PIGA, PIGC, PIGF, PIGG, PIGH, PIGK, PIGL, PIGN, PIGO, PIGP, PIGQ, PIGS, PIGU, PIGV, PIGZ

GO term: GPI anchor metabolic process
The chemical reactions and pathways involving glycosylphosphatidylinositol anchors, molecular mechanisms for attaching membrane proteins to the lipid bilayer of cell membranes. Structurally they consist of a molecule of phosphatidylinositol to which is linked, via the C-6 hydroxyl of the inositol, a carbohydrate chain. This chain is in turn linked to the protein through an ethanolamine phosphate group, the amino group of which is in amide linkage with the C-terminal carboxyl of the protein chain, the phosphate group being esterified to the C-6 hydroxyl of the terminal mannose of the core carbohydrate chain.
Identifier: GO:0006505
Synonyms: glycosylphosphatidylinositol metabolic process; glycosylphosphatidylinositol metabolism; GPI anchor metabolism
Parent terms: is a glycerophospholipid metabolic process; is a glycolipid metabolic process
Child terms with annotated genes: GPI anchor biosynthetic process (26)
